Organism: Xenopus laevis
Source: Alliance of Genome Resources disease annotations
Evidence codes: IEA electronic annotation

Associated genes (2):
- foxe1.L (forkhead box E1 L homeolog): implicated via orthology, IEA based on FOXE1 (Hsa)
- foxe1.S (forkhead box E1 S homeolog): implicated via orthology, IEA based on FOXE1 (Hsa)

Disease: Bamforth-Lazarus syndrome
A hypothyroidism that is characterized by thyroid dysgenesis, cleft palate, spiky hair and bifid epiglottis, has material basis in homozygous mutation in the FKHL15 gene on chromosome 9q22.
Identifier: DOID:0050655
Synonyms: athyroidal hypothyroidism with spiky hair and cleft palate; Bamforth syndrome; BAMLAZ; Hypothyroidism cleft palate; hypothyroidism, thyroidal or athyroidal, with spiky hair and cleft palate; thyroidal hypothyroidism with spiky hair and cleft palate
Parent terms: is a hypothyroidism; is a hair disease; is a cleft palate; is a Multiple Abnormalities
